OR8D1 (Homo sapiens): relations recorded in curated interaction databases

OR8D1 interacts with CUL3 (BioGRID) [PMID 20080956].